mitotic spindle astral microtubule end
Bos taurus, Gene Ontology annotations

Any microtubule end that is part of a mitotic spindle astral microtubule.

Identifier: GO:1905721
Synonyms: mitotic spindle astral microtubule tip
Parent terms: is a microtubule end; part of mitotic spindle astral microtubule
Aspect: cellular component
Evidence codes: IEA electronic annotation

Genes annotated directly (2):
- MAPRE3 (microtubule associated protein RP/EB family member 3): located in, IEA
- MISP (mitotic spindle positioning): colocalizes with, IEA
